Transcription factor: ASCL5 (achaete-scute family bHLH transcription factor 5)
Species: Homo sapiens
Database: ChEA3 tissue library, liver
Content: genes co-expressed with the factor in samples of this tissue

Co-expressed genes (300):
APCDD1, CHRNA3, PGM5, CACNA1S, WFIKKN2, CD8B, LEF1, CYP4F35P, CYP4F34P, COL11A2, LIX1, NXPH3, RASL11B, CIMIP2B, ROBO3, MUCL1, MYH7B, CACNA1I, SPRR2D, DKK2, CHGB, SCGB3A1, ISM1, TRH, KRTAP6-2,
CDRT15P2, AC072052.7, PCSK2, DMP1, LAMP5, MEPE, OR7E154P, LORICRIN, PANX3, IBSP, PTX4, RP11-627D16.2, TMSB4XP8, RP1-140J1.4, RP11-304F15.5, BNIP3P41, SPRR2C, CELF3, KLKP1, KRTAP19-6, ALX4, LRRC3B, BRF2, FREM1, GXYLT1P2,
LIPI, CCNQP3, SOST, CTD-2367A17.1, IGHV3-30-2, SPOCK3, CTNNA2, RIPPLY2, FGF3, AC000041.10, RP11-124G5.2, KLK15, RXFP3, GDNF, ARHGAP1, CD8B2, CYP4F29P, FGF20, SP7, WIF1, CHSY1, KLK2, PCP4, SLC7A8, COLGALT2,
LAMC3, CADPS, TBX4, RASGRF1, RP11-375A20.1, ASTN1, AC016727.3, RP11-19N8.3, ABCC8, CLEC4GP1, RP11-973N13.5, RIIAD1, SMAD6, UBTFL8, VSIG8, TXLNB, ELN, PRSS56, GABRA4, CH17-164J11.1, AC013403.13, CNR1, AC098831.4, GEM, ETV5,
CTD-3074O7.7, GABRA1, INSC, ZBTB7C, GFRA3, FRRS1L, RP11-788A1.1, RP11-458I4.2, ANTXR1, C1QTNF7, AC068724.1, ECEL1, ATN1, KCNK3, RP11-216M21.4, TSPAN5, RP11-330M2.3, RP11-374M1.9, OGN, ATG13, CPA6, LHFPL1, NKAIN4, DCHS2, RPS26P2,
RP11-261B23.1, IGLVI-38, RAB28P1, MATN3, CTD-2651B20.2, DDX24, OPN1LW, OR7E157P, NKD1, CDRT15L2, GPD1L, CTD-2224J9.4, CNMD, FIBIN, GAPDHP48, ALLC, PLPPR5, KRTAP6-3, WBP1LP7, DRC11, GRM3, RP11-413E1.2, AJAP1, STAR, BSNDP2,
LALBA, CYTH3, BRINP1, VWA5B2, DEPP1, RBFOX1, KDM4E, C2CD2, RP11-399K21.5, RP11-93K22.7, RPL12P30, LYZL2, PRR9, RP11-335L23.2, RP11-302F12.4, WNT6, RP5-1115A15.2, LRP4, PHF21A, PNOC, RP11-12A20.4, PDZRN3, RP11-216P6.2, HS3ST4, FAM27B,
COX5BP7, QPCT, SHISA6, KHDRBS3, STRA6, MMP20, PLPP1, ASPN, CYP11B1, COX4I2, GRID2IP, JAKMIP3, RP11-887P2.3, RP11-111F16.2, CFAP144, RP11-318G8.2, NFYC, DAZ4, CBX6, HMGN1P13, LRRC4C, IFITM5, AC005363.9, FAM90A20, S100A1,
JAM2, PCDHB15, YWHAE, STMN4, CCDC178, TWIST1, TMEM132C, OBP2B, RP4-614C10.1, MAN1B1, IGHV3-29, RP11-597M17.3, ABCD1P3, CKMT2, LRRTM1, KRTAP22-2, RFTN2, RP11-168A11.4, LRRC10B, KCNJ10, ATP5PBP5, SYNDIG1, LL0XNC01-16G2.1, OR7E136P, DSPP,
RP11-1037D22.1, AC092933.3, GXYLT1P1, EDN3, ATF4, SMARCE1P5, BCL2L2, TNNI2, RP11-479A21.1, FBXL7, ECEL1P1, CSN2, NKX6-1, KAZN, KCNJ9, KCNH5, SLC38A11, MAP6, VIT, CSMD2, SMOC2, CPNE9, PLCB4, TTC29, ETV1,
OR10H5, HSPA12A, RP11-54D18.2, TBX5, RP11-507J18.1, CSNK1E, ABR, TMEM119, SPMIP5, C11orf96, METTL16, HRC, ADARB1, COL15A1, ZNF496, FNDC1, OLIG3, DPPA3P1, UAP1L1, KIF3A, CHST1, LRRC74A, ALDH1A3, ASB4, CIMIP1,
EXOSC3P2, TMEFF2, PHF1, AMD1P1, CTD-3074O7.11, RP11-1315F8.2, BMP4, COPS8P2, SMYD3, MADD, CREB3L1, IGFN1, SDHDP6, CABP1, ZNF385A, GLI1, SPRY1, GNG4, CCN3, LELP1, NXN, SCARA5, TBX3, FGF22, SNRPGP9
